RNA polymerase II complex binding
Canis lupus familiaris, Gene Ontology annotations

Binding to an RNA polymerase II core enzyme, a multisubunit eukaryotic nuclear RNA polymerase typically composed of twelve subunits.

Identifier: GO:0000993
Synonyms: RNA polymerase II core binding; RNAP II core binding
Parent terms: is a RNA polymerase core enzyme binding
Child terms with annotated genes: RNA polymerase II general transcription initiation factor binding (15); RNA polymerase II C-terminal domain binding (9)
Aspect: molecular function
Evidence codes: IBA biological aspect of ancestor; IEA electronic annotation

Genes annotated directly (2):
- PCF11 (PCF11 cleavage and polyadenylation factor subunit): enables, IEA; IBA
- SCAF8 (SR-related CTD associated factor 8): enables, IBA

Genes annotated directly: enables, IEA (11):
- AGO1 (argonaute RISC component 1)
- AGO2 (argonaute RISC catalytic component 2)
- CCAR2 (cell cycle and apoptosis regulator 2)
- CDC73 (cell division cycle 73)
- DHX9 (DExH-box helicase 9)
- GTF2B (general transcription factor IIB)
- RECQL5 (RecQ like helicase 5)
- RPRD1A (regulation of nuclear pre-mRNA domain containing 1A)
- SMYD2 (SET and MYND domain containing 2)
- SMYD3 (SET and MYND domain containing 3)
- ZNF326 (zinc finger protein 326)

Genes annotated directly: enables, IBA; IEA (10):
ELOF1 PAF1 RPRD1B RPRD2 WAC A0A8I3N540 UVSSA CTR9 A0A8I3MZ12 SUPT4H1

Further genes annotated to more specific terms (20):
- SCAF1 (SR-related CTD associated factor 1)
- GTF2A1 (general transcription factor IIA subunit 1)
- NOP58 (NOP58 ribonucleoprotein)
- GTF2F1 (general transcription factor IIF subunit 1)
- AHR (aryl hydrocarbon receptor)
- LEO1 (LEO1 homolog, Paf1/RNA polymerase II complex component)
- ZNHIT6 (zinc finger HIT-type containing 6)
- GTF2E2 (general transcription factor IIE subunit 2)
- FBL (fibrillarin)
- TAF7 (TATA-box binding protein associated factor 7)
- RTF1 (RTF1 homolog, Paf1/RNA polymerase II complex component)
- RUVBL2 (RuvB like AAA ATPase 2)
- ERCC4 (ERCC excision repair 4, endonuclease catalytic subunit)
- TCF4 (transcription factor 4)
- PCIF1 (phosphorylated CTD interacting factor 1)
- RUVBL1 (RuvB like AAA ATPase 1)
- SCAF4 (SR-related CTD associated factor 4)
- DRAP1 (DR1 associated protein 1)
- TBP (TATA-box binding protein)
- ESR1 (estrogen receptor 1)
